Organism: Homo sapiens
Source: miEAA, GO Annotations indirect mature

microRNAs (45):
hsa-miR-6803-5p, hsa-miR-92a-2-5p, hsa-miR-17-5p, hsa-miR-124-3p, hsa-miR-6737-5p, hsa-miR-608, hsa-miR-4652-5p, hsa-miR-6742-5p, hsa-miR-4664-5p, hsa-miR-6769b-5p, hsa-miR-6752-5p, hsa-miR-342-3p, hsa-miR-6842-5p, hsa-miR-342-5p, hsa-miR-15a-5p, hsa-miR-320a-3p, hsa-miR-506-3p, hsa-miR-328-5p, hsa-miR-6769a-5p, hsa-miR-6756-5p, hsa-miR-6819-5p, hsa-miR-6810-5p, hsa-miR-6885-5p, hsa-miR-6737-3p, hsa-miR-4472,
hsa-miR-6812-5p, hsa-miR-5008-3p, hsa-miR-1914-5p, hsa-miR-6766-5p, hsa-miR-6747-5p, hsa-miR-4651, hsa-miR-6795-5p, hsa-miR-654-5p, hsa-miR-541-3p, hsa-miR-4447, hsa-miR-7157-3p, hsa-miR-15b-5p, hsa-miR-6887-5p, hsa-miR-3144-5p, hsa-miR-195-5p, hsa-miR-3191-3p, hsa-miR-5580-5p, hsa-miR-7110-5p, hsa-miR-16-5p, hsa-miR-615-3p

microRNA set: B cell lineage commitment (GO:0002326)
